pyelonephritis
Homo sapiens, Rat Genome Database disease ontology annotations

Inflammation of the KIDNEY involving the renal parenchyma (the NEPHRONS); KIDNEY PELVIS; and KIDNEY CALICES. It is characterized by ABDOMINAL PAIN; FEVER; NAUSEA; VOMITING; and occasionally DIARRHEA.

Identifier: DOID:11400
Synonyms: Necrotizing Pyelonephritis; Pyelonephritis, Acute Necrotizing
Parent terms: is a interstitial nephritis; is a pyelitis
Child terms with annotated genes: acute pyelonephritis (3)
Evidence codes: EXP inferred from experiment; IAGP association of genotype and phenotype; IEP expression pattern; ISO sequence orthology

Genes annotated directly (21):
- ALX4 (ALX homeobox 4): IAGP from ClinVar PMID:19692347
- TLR1 (toll like receptor 1): susceptibility, IAGP PMID:19543401
- SET (SET nuclear proto-oncogene): IAGP from ClinVar PMID:25741868
- PGF (placental growth factor): IEP PMID:20213923
- RETN (resistin): IEP PMID:20178460
- CXCR1 (C-X-C motif chemokine receptor 1): IAGP PMID:17786197; IAGP PMID:22325052
- EPS8 (EGFR pathway substrate 8, signaling adaptor): IAGP from ClinVar
- B2M (beta-2-microglobulin): ISO PMID:21797109
- IL3 (interleukin 3): ISO PMID:18214547
- HNF1B (HNF1 homeobox B): IAGP from ClinVar PMID:25741868
- CALCA (calcitonin related polypeptide alpha): IEP PMID:15286264
- AMBP (alpha-1-microglobulin/bikunin precursor): IEP PMID:19205372
- CXCR2 (C-X-C motif chemokine receptor 2): ISO PMID:21814172
- CRP (C-reactive protein): ISO PMID:21797109
- IL1RN (interleukin 1 receptor antagonist): IEP PMID:8640042
- BMP7 (bone morphogenetic protein 7): ISO PMID:16034630
- CYB5A (cytochrome b5 type A): ISO PMID:9848217
- ACE (angiotensin I converting enzyme): IEP PMID:10504496
- CFB (complement factor B): IEP PMID:20218820
- PIM1 (Pim-1 proto-oncogene, serine/threonine kinase): EXP from CTD PMID:23565217
- SHANK3 (SH3 and multiple ankyrin repeat domains 3): IAGP from ClinVar

Further genes annotated to more specific terms (2):
CXCL8, RBP4
